Set: PMC8296534-12885 2021 8309 MOESM1 ESM.docx-0-AKT1 AKT1
Species: Homo sapiens
Database: Enrichr library Rummagene kinases
Study: PMC8296534
Set type: gene sets mined from supplementary tables of open-access papers
Resource: https://rummagene.com/

Genes (106):
ADAM29 AMOT ARFGEF1 ASPM ASXL1 BAP1 BCAS1 BIRC2 BRD4 BUB1 CADM2 CCNA1 CCNE1 CDH18 CDKN2A CHFR CNOT3 COL5A3 CSF3R CTCF CYBA DCC DNAH6 DUSP22 EGFR
ELF1 EPHA7 EPHB6 ETV1 EXT2 FAT1 FGF14 FLCN FMR1 FYN GATA3 GLI1 GRB7 H2AC4 H2AC8 HDAC9 HMCN1 HRAS HSD3B1 HSD3B2 IGLL1 IGLL5 IMPG1 IRS2 ITSN1
KIF5B KRAS LGALS8 LYN MCC MDM4 MPL MSN MYCN MYH9 NCOR2 NOD1 NOTCH4 NUMA1 OR4A15 PAK3 PCK1 PCSK6 PIK3C2A PIK3R2 PLCG1 POU2AF1 PRKCB PTEN PTGS2
PTPRT RBL1 RBM10 ROBO1 RUNX1 RUNX2 SERP2 SH3PXD2A SLCO1B1 SLCO1B3 SLCO1B7 SMAD2 SOD2 SRGAP1 STAT3 SULT1A1 SULT1A2 SULT1A3 SULT1A4 TBX15 TENM3 TENT5C THRAP3 TNFAIP3 TP53BP1
TRRAP TYMS WIPF1 XPO1 YBX1 ZNF521
